Organism: Homo sapiens
Source: PTMsigDB
Category: kinase substrate sites curated by PhosphoSitePlus

Substrates and sites (49):
- MAP1LC3B (microtubule associated protein 1 light chain 3 beta): T50
- NR0B2 (nuclear receptor subfamily 0 group B member 2): T55
- EPHA2 (EPH receptor A2): S892
- AQP9 (aquaporin 9): S222; S11
- RELA (RELA proto-oncogene, NF-kB subunit): S311
- MARK3 (microtubule affinity regulating kinase 3): T564
- OCLN (occludin): T438; T404; T424; T403
- STOML2 (stomatin like 2): S17
- CTNNB1 (catenin beta 1): S45
- MARK2 (microtubule affinity regulating kinase 2): T596
- STK11 (serine/threonine kinase 11): S399; S428; S307
- PLA2G4A (phospholipase A2 group IVA): T376
- YAP1 (Yes1 associated transcriptional regulator): S109; T110
- NR1H4 (nuclear receptor subfamily 1 group H member 4): T442
- RPS6KB2 (ribosomal protein S6 kinase B2): S473
- ADD2 (adducin 2): S713
- GEM (GTP binding protein overexpressed in skeletal muscle): S261
- NCF1 (neutrophil cytosolic factor 1): S320; S304; S315; S328
- BLVRA (biliverdin reductase A): S230; S149
- ADD1 (adducin 1): S726
- PARD6A (par-6 family cell polarity regulator alpha): S345
- SMARCD3 (SWI/SNF related BAF chromatin remodeling complex subunit D3): S247
- AGER (advanced glycosylation end-product specific receptor): S391
- NUMB (NUMB endocytic adaptor protein): S7; S284; S265
- PHGDH (phosphoglycerate dehydrogenase): T57; T78; S55
- IRS1 (insulin receptor substrate 1): S323; S441
- SP1 (Sp1 transcription factor): T668; T681; S670; S641; S702
- CASP9 (caspase 9): S144
- RND3 (Rho family GTPase 3): S210
- MAPT (microtubule associated protein tau): S352; S324; S293; S258
- KLF10 (KLF transcription factor 10): S384; T445
- PIAS4 (protein inhibitor of activated STAT 4): S18
- GSK3B (glycogen synthase kinase 3 beta): S147; S9
- PTEN (phosphatase and tensin homolog): S380; T383; T382
- NCOA3 (nuclear receptor coactivator 3): S1042; T1064; S1062; T1059; S1033; T1114; T1067; S1048
- NREP (neuronal regeneration related protein): S59
- VIM (vimentin): S34; S39; S56
- WWC1 (WW and C2 domain containing 1): S978; S975
- CHAT (choline O-acetyltransferase): S440; S476
- IKBKB (inhibitor of nuclear factor kappa B kinase subunit beta): S177; S181
- SNAI1 (snail family transcriptional repressor 1): S249
- TRAF2 (TNF receptor associated factor 2): S55
- ADARB1 (adenosine deaminase RNA specific B1): S211; S216
- BAX (BCL2 associated X, apoptosis regulator): S184
- MYH10 (myosin heavy chain 10): S1935; S1956; S1937
- HABP4 (hyaluronan binding protein 4): T375; T354
- HMGB1 (high mobility group box 1): S39; S53; S181
- PPP1R14A (protein phosphatase 1 regulatory inhibitor subunit 14A): T38
- NFE2L2 (NFE2 like bZIP transcription factor 2): S40

Kinase: PKCZ/PRKCZ
